Organism: Danio rerio
Source: FishEnrichr library GO Biological Process 2018
Set type: genes annotated to a Gene Ontology biological process

Genes (15):
- bmp4 (bone morphogenetic protein 4)
- dld (deltaD)
- dnah7 (dynein, axonemal, heavy chain 7)
- enc3 (ectodermal-neural cortex 3)
- fgfr2 (fibroblast growth factor receptor 2)
- gmnn (geminin DNA replication inhibitor)
- gpr22a (G protein-coupled receptor 22a)
- nphp4 (nephronophthisis 4)
- odad3 (outer dynein arm docking complex subunit 3)
- pdx1 (pancreatic and duodenal homeobox 1)
- prickle1a (prickle homolog 1a)
- rab23 (RAB23, member RAS oncogene family)
- rargb (retinoic acid receptor, gamma b)
- septin6 (septin 6)
- spaw (southpaw)

Gene list: determination of liver left/right asymmetry (GO:0071910)
